GO term: ATPase-coupled arsenite transmembrane transporter activity
Species: Arabidopsis thaliana
Database: Gene Ontology annotations
Description: Enables the transfer of a solute or solutes from one side of a membrane to the other according to the reaction: ATP + H2O + arsenite(in) = ADP + phosphate + arsenite(out).
Identifier: GO:0015446
Synonyms: arsenite transporting ATPase activity
Parent terms: is a ATPase-coupled transmembrane transporter activity; is a arsenate ion transmembrane transporter activity
Aspect: molecular function
Evidence codes: IDA direct assay

Genes annotated directly (2):
- CAD1: enables, IDA PMID:21078981
- ABCC1 (multidrug resistance-associated protein 1): enables, IDA PMID:21078981
